Microglia pathogen phagocytosis pathway
Homo sapiens, Harmonizome dataset WikiPathways Pathways 2024

Link: https://www.wikipathways.org/pathways/WP3937.html
Set type: pathway
Association: protein-pathway associations from curated pathways
Measurement: association by literature curation

Genes (40):
- ARPC1B (actin related protein 2/3 complex subunit 1B)
- C1QA (complement C1q A chain)
- C1QB (complement C1q B chain)
- C1QC (complement C1q C chain)
- CYBA (cytochrome b-245 alpha chain)
- CYBB (cytochrome b-245 beta chain)
- FCER1G (Fc epsilon receptor Ig)
- FCGR1A (Fc gamma receptor Ia)
- HCK (HCK proto-oncogene, Src family tyrosine kinase)
- ITGAM (integrin subunit alpha M)
- ITGB2 (integrin subunit beta 2)
- LAT (linker for activation of T cells)
- LYN (LYN proto-oncogene, Src family tyrosine kinase)
- NCF1 (neutrophil cytosolic factor 1)
- NCF2 (neutrophil cytosolic factor 2)
- NCF4 (neutrophil cytosolic factor 4)
- NCKAP1L (NCK associated protein 1 like)
- PIK3C2A (phosphatidylinositol-4-phosphate 3-kinase catalytic subunit type 2 alpha)
- PIK3C3 (phosphatidylinositol 3-kinase catalytic subunit type 3)
- PIK3CA (phosphatidylinositol-4,5-bisphosphate 3-kinase catalytic subunit alpha)
- PIK3CB (phosphatidylinositol-4,5-bisphosphate 3-kinase catalytic subunit beta)
- PIK3CD (phosphatidylinositol-4,5-bisphosphate 3-kinase catalytic subunit delta)
- PIK3CG (phosphatidylinositol-4,5-bisphosphate 3-kinase catalytic subunit gamma)
- PIK3R1 (phosphoinositide-3-kinase regulatory subunit 1)
- PIK3R2 (phosphoinositide-3-kinase regulatory subunit 2)
- PIK3R3 (phosphoinositide-3-kinase regulatory subunit 3)
- PIK3R6 (phosphoinositide-3-kinase regulatory subunit 6)
- PLCG2 (phospholipase C gamma 2)
- PTPN6 (protein tyrosine phosphatase non-receptor type 6)
- RAC1 (Rac family small GTPase 1)
- RAC2 (Rac family small GTPase 2)
- RAC3 (Rac family small GTPase 3)
- SIGLEC7 (sialic acid binding Ig like lectin 7)
- SYK (spleen associated tyrosine kinase)
- TREM1 (triggering receptor expressed on myeloid cells 1)
- TREM2 (triggering receptor expressed on myeloid cells 2)
- TYROBP (transmembrane immune signaling adaptor TYROBP)
- VAV1 (vav guanine nucleotide exchange factor 1)
- VAV2 (vav guanine nucleotide exchange factor 2)
- VAV3 (vav guanine nucleotide exchange factor 3)
